photoreceptor activity
Danio rerio, Gene Ontology annotations

The function of absorbing and responding to incidental electromagnetic radiation, particularly visible light. The response may involve a change in conformation.

Identifier: GO:0009881
Parent terms: is a signaling receptor activity
Child terms with annotated genes: G protein-coupled photoreceptor activity (11); blue light photoreceptor activity (1); red or far-red light photoreceptor activity (1)
Aspect: molecular function
Evidence codes: IDA direct assay; IMP mutant phenotype; NAS non-traceable author statement

Genes annotated directly (12):
- opn4xb (opsin 4xb): enables, IDA PMID:21833582
- cry4 (cryptochrome circadian regulator 4): enables, IDA PMID:19663499
- rho (rhodopsin): enables, NAS PMID:10349976; IDA PMID:27811293
- valopb (vertebrate ancient long opsin b): enables, IDA PMID:18036148
- grk7a (G protein-coupled receptor kinase 7a): enables, IMP PMID:16039565
- rhol (rhodopsin, like): enables, IDA PMID:21447259; IDA PMID:27811293
- opn4xa (opsin 4xa): enables, IDA PMID:21833582
- opn1mw1 (opsin 1 (cone pigments), medium-wave-sensitive, 1): enables, NAS PMID:10349976
- opn4a (opsin 4a (melanopsin)): enables, IDA PMID:21833582
- opn4.1 (opsin 4.1): enables, IDA PMID:21833582; IDA PMID:21966429
- tmtopsb (teleost multiple tissue opsin b): enables, IDA PMID:23776409
- opn1mw4 (opsin 1 (cone pigments), medium-wave-sensitive, 4): enables, NAS PMID:10349976

Further genes annotated to more specific terms (5):
- opn1mw2 (opsin 1 (cone pigments), medium-wave-sensitive, 2)
- opn1lw1 (opsin 1 (cone pigments), long-wave-sensitive, 1)
- opn1mw3 (opsin 1 (cone pigments), medium-wave-sensitive, 3)
- opn1lw2 (opsin 1 (cone pigments), long-wave-sensitive, 2)
- opn1sw2 (opsin 1 (cone pigments), short-wave-sensitive 2)
